Organism: Mus musculus
Source: Gene Ontology annotations
Aspect: molecular function
Evidence codes: IBA biological aspect of ancestor; IDA direct assay; IEA electronic annotation; IMP mutant phenotype; ISO sequence orthology

Genes annotated directly (5):
- Rsbn1l (round spermatid basic protein 1-like): enables, IBA
- Kdm1a: enables, IEA; ISO
- Riox1 (ribosomal oxygenase 1): enables, IDA (has input Cgas; part of negative regulation of DNA repair) PMID:35210392; IEA; ISO
- Jmjd1c (jumonji domain containing 1C): enables, IMP PMID:35995859; IEA; ISO
- Jmjd6 (jumonji domain containing 6): enables, IEA; ISO

Further genes annotated to more specific terms (25):
Hr Kdm4d Kdm3a Kdm2b Phf2 Kdm5b Kdm6b Kdm6a Kdm4c Kdm4a Phf8 Kdm5d Rad23a Kdm3b Riox2 Uty Rad23b Kdm4b Kdm2a Kdm5a Rsbn1 Kdm7a Kdm8 Kdm1b Kdm5c

GO term: protein demethylase activity
Catalysis of the removal of a methyl group from a protein.
Identifier: GO:0140457
Parent terms: is a demethylase activity; is a catalytic activity, acting on a protein
Child terms with annotated genes: histone demethylase activity (29)
